Tamoxifen
Homo sapiens, Harmonizome dataset DrugBank Drug Targets

A stilbenoid that has formula C26H29NO. (Chemical Entities of Biological Interest Ontology, CHEBI_41774)

Link: http://www.drugbank.ca/drugs/DB00675
Set type: drug
Association: protein-drug associations by manual literature curation
Measurement: association by literature curation

Genes (32):
ABCB1 ABCB11 ABCC2 ABCG2 CES1 CYP19A1 CYP1A1 CYP1A2 CYP1B1 CYP2A6 CYP2B6 CYP2C19 CYP2C8 CYP2C9 CYP2E1 CYP3A5 CYP3A7 EBP ESR1 ESR2 FMO1 FMO3 PRKCA PRKCB PRKCD
PRKCE PRKCG PRKCI PRKCQ PRKCZ SULT1A1 UGT1A4
